Organism: Rattus norvegicus
Source: Rat Genome Database Pathway Ontology annotations
Evidence codes: ISO sequence orthology

Genes annotated directly (1):
- Egfr (epidermal growth factor receptor): ISO from SMPDB

Pathway: cetuximab pharmacodynamics pathway
The pathway of cetuxiumab-target interaction and of the biochemical or physiological responses to drug. The drug interferes with the epidermal growth factor receptor (EGFR) and is used for the treatment of certain cancer types. Genetic variations can cause differences in the response of the organism to the drug.
Identifier: PW:0002373
Parent terms: is a cetuximab drug pathway
